Organism: Homo sapiens
Source: Harmonizome dataset DisGeNET Gene-Disease Associations
Set type: disease
Association: gene-disease associations curated from genetic association studies
Measurement: genetic association by data aggregation from genome-wide association and other genetic association studies

Genes (8):
ANP32B, MPO, PRTN3, SMAD3, SMUG1, TNF, TNFSF13, TNFSF13B

Gene list: Hypertrophic Pachymeningitis
Link: https://www.disgenet.org/browser/0/1/0/C0948402
